Gene set: amino acid transmembrane transport (GO:0003333)
Species: Caenorhabditis elegans
Database: WormEnrichr library Coexpression Predicted GO Biological Process 2018
Set type: genes predicted for the term from their co-expression with genes already linked to it

Genes (139):
- aat-5 (Amino Acid Transporter)
- abts-3 (Bicarbonate transporter-like transmembrane domain-containing protein)
- ace-2 (Carboxylic ester hydrolase)
- acl-7 (Phospholipid/glycerol acyltransferase domain-containing protein)
- acy-3 (adenylate cyclase)
- adt-2 (A disintegrin and metalloproteinase with thrombospondin motifs adt-2;Peptidase M12B domain-containing protein)
- avr-15 (Ig-like domain-containing protein;Neurotransmitter-gated ion-channel transmembrane domain-containing protein)
- B0303.11 (Solute carrier family 12 protein B0303.11)
- bar-1 (Beta-catenin/armadillo-related protein 1)
- bas-1 (Aromatic-L-amino-acid decarboxylase)
- C18B2.5 (G domain-containing protein)
- C26B9.5 (Serine protease K12H4.7)
- C31H5.6 (BAAT/Acyl-CoA thioester hydrolase C-terminal domain-containing protein;BAAT/acyl-CoA thioester hydrolase protein)
- camt-1 (Calmodulin-binding transcription activator homolog 1)
- catp-7 (Cation-transporting ATPase)
- ccch-1 (C3H1-type domain-containing protein)
- ceh-18 (Homeobox protein ceh-18;POU domain protein)
- cgt-1 (Ceramide glucosyltransferase 1)
- ckr-2 (G-protein coupled receptors family 1 profile domain-containing protein)
- clip-1 (CAP-Gly domain-containing linker protein 1 homolog)
- cpna-1 (Copine family protein 1)
- cpz-2 (cathepsin X)
- ctsa-3.1 (Serine carboxypeptidase ctsa-3.1)
- dhcr-24 (Delta(24)-sterol reductase;Delta(24)-sterol reductase homolog dhcr-24)
- dhhc-2 (Palmitoyltransferase)
- dhp-1 (Dihydropyrimidinase 1)
- dlk-1 (Mitogen-activated protein kinase kinase kinase dlk-1)
- dpy-31 (Zinc metalloproteinase dpy-31)
- egl-10 (Regulator of G-protein signaling egl-10)
- egl-15 (Myoblast growth factor receptor egl-15;receptor protein-tyrosine kinase)
- egl-44 (TEA domain-containing protein;Transcription enhancer factor-like protein egl-44)
- egl-8 (1-phosphatidylinositol 4,5-bisphosphate phosphodiesterase;1-phosphatidylinositol 4,5-bisphosphate phosphodiesterase beta egl-8;Phosphoinositide phospholipase C)
- F21D12.3 (Amino acid transporter transmembrane domain-containing protein)
- F56F10.1 (Putative serine protease F56F10.1)
- faah-1 (Fatty acid amide hydrolase 1)
- fbl-1 (Fibulin-1)
- fbxl-1 (F-box/LRR-repeat protein fbxl-1)
- flp-18 (SVPGVLRF-amide 3)
- fshr-1 (G-protein coupled receptors family 1 profile domain-containing protein)
- fut-8 (Alpha-(1,6)-fucosyltransferase)
- gba-1 (Putative glucosylceramidase 1)
- gbb-1 (G-protein coupled receptors family 3 profile domain-containing protein;Gamma-aminobutyric acid type B receptor subunit 1)
- gcp-2.1 (Glutamate carboxypeptidase 2 homolog)
- gcy-28 (Receptor-type guanylate cyclase gcy-28)
- glna-2 (Putative glutaminase 2;glutaminase)
- got-1.2 (Aspartate aminotransferase, cytoplasmic)
- gpa-12 (Guanine nucleotide-binding protein alpha-12 subunit)
- gpcp-1 (Putative glycerophosphocholine phosphodiesterase GPCPD1 homolog 1)
- gtl-1 (TRPM SLOG domain-containing protein)
- haf-4 (ABC-type antigen peptide transporter)
- haf-9 (ABC-type antigen peptide transporter)
- hif-1 (Hypoxia-inducible factor 1;PAS domain-containing protein)
- hlh-11 (Helix-loop-helix protein 11)
- inx-16 (Innexin-16)
- ipp-5 (inositol-polyphosphate 5-phosphatase;putative type I inositol 1,4,5-trisphosphate 5-phosphatase)
- jph-1 (Junctophilin-1)
- kcc-2 (K+/Cl-Cotransporter)
- kgb-1 (GLH-binding kinase 1)
- kin-1 (cAMP-dependent protein kinase catalytic subunit)
- kin-2 (cAMP-dependent protein kinase regulatory subunit)
- kin-29 (Serine/threonine-protein kinase kin-29)
- klf-1 (Kruppel-like factor 1)
- lfe-2 (Inositol-trisphosphate 3-kinase homolog)
- lgc-50 (Ligand-gated ion channel 50)
- lin-18 (Inactive tyrosine-protein kinase RYK)
- madf-9 (MADF domain-containing protein)
- mans-2 (Mannosyl-oligosaccharide 1,2-alpha-mannosidase mans-2)
- mca-2 (Calcium-transporting ATPase)
- mef-2 (MEF2 transcription factor homolog)
- mgl-2 (G-protein coupled receptors family 3 profile domain-containing protein)
- mlc-1 (Myosin regulatory light chain 1)
- mrp-1 (ABC-type glutathione-S-conjugate transporter)
- nac-3 (Sodium-dependent high-affinity dicarboxylate transporter 3)
- ncr-1 (NPC intracellular cholesterol transporter 1 homolog 1)
- ncx-4 (Sodium/calcium exchanger membrane region domain-containing protein)
- nep-2 (Neprilysin-2)
- nhx-2 (Na(+)/H(+) exchanger protein 2)
- nhx-4 (Sodium/hydrogen exchanger)
- nhx-8 (Sodium/hydrogen exchanger)
- nkb-3 (Sodium/potassium-transporting ATPase subunit beta;putative sodium/potassium-transporting ATPase subunit beta-3)
- npr-28 (G-protein coupled receptors family 1 profile domain-containing protein)
- pbo-4 (Na(+)/H(+) exchanger protein 7)
- pcp-1 (Putative serine protease pcp-1)
- pcp-3 (Peptidase S28)
- pde-4 (Phosphodiesterase;putative 3',5'-cyclic-AMP phosphodiesterase pde-4)
- pde-6 (Phosphodiesterase;putative 3',5'-cyclic phosphodiesterase pde-6)
- pdfr-1 (Calcitonin receptor-like protein 1)
- pept-1 (Peptide transporter family 1)
- pept-3 (Peptide transporter 3)
- pgp-10 (P-GlycoProtein related)
- pgp-3 (Multidrug resistance protein pgp-3)
- plc-1 (1-phosphatidylinositol 4,5-bisphosphate phosphodiesterase epsilon-1;Phosphoinositide phospholipase C)
- pmt-1 (Phosphoethanolamine N-methyltransferase 1)
- ppm-2 (putative protein phosphatase 2C T23F11.1)
- prdh-1 (Proline dehydrogenase 1, mitochondrial)
- prk-1 (Serine/threonine-protein kinase 1)
- pxl-1 (Paxillin homolog 1)
- R07E3.1 (Papain family cysteine protease;Pept_C1 domain-containing protein)
- ras-1 (R-RAS related)
- saeg-1 (Suppressor of activated egl-4 protein 1)
- sesn-1 (Sestrin homolog)
- slo-2 (RCK N-terminal domain-containing protein)
- sma-10 (Leucine-rich repeats and immunoglobulin-like domains protein sma-10)
- smp-2 (Sema domain-containing protein)
- snf-11 (Transporter)
- snf-3 (Sodium- and chloride-dependent betaine transporter)
- soc-2 (Leucine-rich repeat protein soc-2)
- sta-2 (Signal transducer and activator of transcription b)
- strt-10 (START domain-containing protein 10)
- sulp-7 (SLC26A/SulP transporter domain-containing protein;STAS domain-containing protein)
- swt-1 (Sugar transporter SWEET1)
- tat-2 (Phospholipid-transporting ATPase)
- tax-6 (Serine/threonine-protein phosphatase 2B catalytic subunit)
- tdo-2 (Tryptophan 2,3-dioxygenase)
- tni-4 (Troponin I 4)
- tom-1 (Lethal giant larvae homologue 2 domain-containing protein;V-SNARE coiled-coil homology domain-containing protein)
- tpa-1 (Protein kinase C-like 1)
- trak-1 (HAP1 N-terminal domain-containing protein)
- twk-7 (TWiK family of potassium channels protein 7)
- twk-8 (Potassium channel domain-containing protein)
- unc-13 (Phorbol ester/diacylglycerol-binding protein unc-13;Protein kinase C)
- unc-14 (RUN domain-containing protein)
- unc-36 (Voltage-dependent calcium channel unc-36)
- unc-43 (Calcium/calmodulin-dependent protein kinase II association-domain domain-containing protein;Calcium/calmodulin-dependent protein kinase type II)
- unc-49 (Gamma-aminobutyric acid receptor subunit beta;Neur_chan_memb domain-containing protein;Neurotransmitter-gated ion-channel ligand-binding domain-containing protein;Neurotransmitter-gated ion-channel transmembrane domain-containing protein;uncharacterized protein)
- unc-7 (Innexin;Innexin unc-7)
- unc-82 (Protein kinase domain-containing protein)
- unc-9 (Innexin;Innexin unc-9)
- vha-16 (V-type proton ATPase subunit)
- vha-20 (Renin receptor-like C-terminal transmembrane spanning segment domain-containing protein)
- vha-5 (V-type proton ATPase 116 kDa subunit a 2)
- vha-6 (V-type proton ATPase 116 kDa subunit a 3)
- Y32F6A.4 (Amino acid transporter transmembrane domain-containing protein)
- Y32F6B.1 (Solute carrier organic anion transporter family member)
- Y47G6A.5 (Tyrosine-protein kinase)
- Y70G10A.3 (Solute carrier organic anion transporter family member)
- ZC190.4 (SAM domain-containing protein)
- zipt-2.1 (Zinc transporter ZIP3)
- zipt-2.2 (Zinc transporter ZIP3)
